Organism: Danio rerio
Source: FishEnrichr library Phenotype GeneRIF
Set type: genes linked to the term through PubMed papers that mention both

Genes (10):
- plxnb2a.1 (plexin b2a, tandem duplicate 1)
- klf7a (KLF transcription factor 7a)
- vangl2 (VANGL planar cell polarity protein 2)
- klf6a (KLF transcription factor 6a)
- nhsl1b (NHS-like 1b)
- met (MET proto-oncogene, receptor tyrosine kinase)
- olig2 (oligodendrocyte lineage transcription factor 2)
- plxnb2b (plexin b2b)
- prickle1b (prickle homolog 1b)
- rest (RE1-silencing transcription factor)

Gene set: cranial nerve VII
